Organism: Homo sapiens
Source: Rat Genome Database disease ontology annotations
Evidence codes: IAGP association of genotype and phenotype

Genes annotated directly (1):
- LYRM7 (LYR motif containing 7): IAGP from ClinVar; IAGP from OMIM; IAGP from ClinVar PMID:25741868; 1 more

Disease: mitochondrial complex III deficiency nuclear type 8
A mitochondrial complex III deficiency characterized by childhood onset of progressive neurodegeneration that has material basis in homozygous mutation in the LYRM7 gene on chromosome 5q23.
Identifier: DOID:0080117
Synonyms: MC3DN8
Parent terms: is a mitochondrial complex III deficiency
